Gene set: mmu-miR-466b-5p
Species: Mus musculus
Database: Enrichr library TargetScan microRNA 2017
Set type: predicted targets of a microRNA
Resource: http://www.targetscan.org/

Genes (1852):
Slc6a17 Borcs7 Tafa4 Itpr1 Slc26a9 Shroom1 Rims2 Klhl42 Dcdc5 Spata13 Med11 Cdhr1 Tmprss11a Fam167a Epha7 Cadm2 C8ORF46 Ly9 Kcnq5 Papss1 Rbak Suox Hpd Ndfip2 Cln3
Fdx2 Hpcal1 Atp2a2 Nufip2 Slc11a2 Glg1 HBE1 Apba2 Pcyt1b Ubxn10 Ppp2cb C22ORF23 Elmo1 Ncoa7 Ash1l Il7r Frmpd4 Abcg5 Atp6v1c1 Tax1bp3 Cplx4 Ccdc88a Zfp341 Nfib Arl10
Tmx1 Mxd1 Gpbp1 Srxn1 Mob3b Stx17 Dlst Iqcg Suco Ttll1 Pip4k2a Ube2j1 Wnk1 Cdc50b St18 Pgap3 Slc44a2 Rnf11 Ano5 Ap1s2 Fndc1 Lep Sema3e Cftr Ncapg
Trim59 Grm5 Mrpl30 Gm2a Smc2 Pdik1l Snrnp27 Zscan26 Hycc2 Rab3b Gatc Ankrd13a Smad3 Ric3 Gnai3 Rpl22 Kcng3 Prpf4 Nsd2 Htr7 Dtx3l Prkd2 Pkd2 Gfpt1 C2ORF80 Pou3f2
Bdp1 Entr1 ATAD3C Eif4b C5ORF51 Ogt Nek6 Mapk11 Otulinl Gng4 Pou4f2 Sorcs1 Plcd1 Klf9 Gpt2 Rfc3 Phtf2 Scrt2 Kcns1 Atad1 Adgrg1 Hycc1 ZNF831 C16ORF54 Pag1
B3gat1 Mtrr Htr5a Dennd10 Stat1 Lman2l Creg2 ZNF362 Klhdc7a Tfam Satb2 Tmem217 Galnt4 Bcan Ace Etv6 Hif1an Rbm33 Arhgef10 Pde3b Sptbn1 Tspan14 C11ORF87 Kcnn3 Teddm1a
Slc8a1 Ap3s2 Zfp652 Ptgis Slc24a3 Pirt ZNF862 S100pbp Pabir3 Crb2 Il17a Hs6st1 Phf24 Api5 Fam133b Zbtb1 Awat1 C11ORF58 Agpat5 Scube2 Slc12a6 Klhl13 Afap1l1 Ablim1 Zfp609
Dio2 Bak1 Pdpn Ctxn2 Plrg1 Carns1 Klhdc10 Trim66 Slc6a2 Slc25a22 Clybl Reep1 Arhgef38 Jup Klhl23 Stk10 Limk2 Mxra7 Senp1 Dennd1b Slc39a9 Myo5a Slc16a14 Rdx Ank2
TIGD6 Mvb12b Dpp4 Ermap Champ1 C3ORF35 Colq Fzd3 Arf3 Slamf6 Tpd52l2 Reck Cntn1 Rasgrp1 Ank Limd1 Lamp2 Rab39b Cltrn Clec12b Syngr3 SLC35E2B Gabra4 Layn Fsd1l
Sar1b Opn4 Magi2 Irs1 Vps35 Sema6c Naa38 C16ORF92 Dok6 Rbm15b Pbrm1 Tchp Crebbp Synpo2l Ptbp3 Fam20a Vgll3 Ahsg KIAA1147 Hspb6 Krt35 Ppil1 Zbtb38 BCL2L2-PABPN1 Mmp16
Pde6b Slc25a40 Zbtb11 Prlr Slc25a12 Smpd3 Gpr12 Rnf121 Bub1b Ccdc120 Tnks2 Cyp27b1 Wdr72 Slc6a9 Pus7 Adgrf5 Lmbr1l Ca12 Gabrp Fer1l5 Stra6 Plaa Slitrk1 Myt1l Thap2
Zmym4 Tmem43 Pgm2l1 Vamp4 Mtmr3 Nsd1 Zxda Swap70 Nr2f2 Wbp1l Bckdhb Pcdhac2 Hcfc1 Kcnq3 Btg1 Kansl1 Erap1 Klhl4 Ptprj Synpo Rapgef6 Rnf139 Gpat3 Usp45 Nrk
Rsbn1 Tcf20 Agbl2 Ssh2 Csde1 Nsd3 Apobec4 Mycbp Sp7 Tppp Atg9a Ap3d1 Sh2b3 Fam169a Tcf4 Supt3 Hoxa1 Pcsk6 Ehd1 Itm2c Rab3gap2 Zscan18 Ccp110 Gabrg2 Hemk1
Sgk3 Stau2 Gtf2ird2 Cxcl9 Uts2b Ccn4 Gata4 Rora Abhd13 Gucy1a1 Sap30bp Zfp36l1 Fam163a Cdipt Pgr Pcid2 Has2 Septin3 Stum Psen1 Tmed1 Robo2 Gas2l1 Mprip Bmp6
Ro60 Srd5a3 Trak2 Mrps35 Tub Disc1 Zfyve27 Abat Lhfpl1 Cwc15 Lrrc8a Ecd Lypd6 Sh3pxd2a C17ORF78 Epg5 Leprot Slc35e2 Fam81a Pcdhac1 Ilf3 Foxa2 Sft2d3 Ankzf1 Frmd4b
Arhgef33 Zfp46 Chst3 Zc2hc1a Tut7 Med13 Mki67 Psd4 Csmd1 Galnt10 Hs6st2 Tln2 Itprip Tmem201 Zfp641 Rflnb Chst7 Tmem245 Entpd4 Map3k9 Ccna1 Aebp1 Thbs2 Morc3 ZNF449
Bdnf TRIM16L Gmfb Sema6b Ptpre Pax9 Bcat1 Qser1 Cacna1c Pax6 Taf9 Fam91a1 Lrig2 Bod1 Tnn Atp9a Chd5 Filip1l Wdr7 Pfkfb2 Ids Tenm1 Cyfip2 Hsd17b12 Ankrd44
Mast4 Myf5 Trpm5 Unc5a Gabbr2 Ppp1r16b Dlat Lrch1 Dnali1 Synpr Vax1 Art1 Gas7 Pomt2 Src Mxra8 Snrnp40 Arhgap5 Prrg1 SLC22A31 Rps6ka6 Rspo3 Cacna1i Ss18 Flvcr1
Setbp1 Or51e1 Dna2 Rhobtb2 Prima1 Hoxb3 Zmiz1 Spock2 Kcns2 Cnn2 Slc22a23 Commd8 Rnf26 Zfp62 Manea Dgkb Olig2 Adpgk Ube2h Rhoq ADH1A Ttbk2 Bnc2 Med24 Rhbdd1
Tesk2 Bend6 Tmtc1 Rab21 FAM133A Cpd Stx3 Scaf11 Arid1b Bcdin3d Ttc9 Ret Ado Opalin Klf16 Med26 Ism2 C2ORF71 Nr2e3 Ccnd1 Nt5e Sgms1 Mapre2 Spred1 Fgf7
Mthfd2l Plbd1 Tmem95 Pcgf5 Kras Gnb1l Pcdha11 Synpo2 Chmp4b L3mbtl3 Ajap1 Tmco1 Cdk13 Igfbp7 Bcor Fbn1 Atad3a Dyrk2 Elac1 Tspyl5 Acvr2b Zbtb21 Larp4b Larp4 Slc4a4
Tor1aip2 Ube2e3 Bend3 Foxp1 Ccl20 CYP2J2 Wdr4 Cd84 Adcy1 Aen Mdh1b Kcna1 Rgma Ccdc126 Celf3 Cenpp E2f1 Tspan2 Dicer1 Tspyl1 Slc12a1 Mageb1 Iqgap1 Cx3cr1 Insig2
Evi2a Ets1 Fhip1a Dst Jmjd6 Zfp518b Myct1 Cacnb2 Pkia Pcmtd1 Rasal2 Plcxd3 Spry1 Zfp661 Sgce Insr Mip Unc5c Ski Zfp24 Syt14 F5 Zzef1 Galt Slc43a2
C6ORF120 Abcg4 Lhfpl6 Atp2b2 Sv2a Tdrkh Lpp Msi1 Wdr48 Bmf Foxk1 Dedd2 Iqce Vdac2 Shisa7 Slc35c1 Egln3 Pcdha9 Mgmt B4galt5 Foxa3 Arhgef12 Mex3a Bclaf3 Lzts1
Glyctk Trim33 Bhlhb9 Abtb3 Mkln1 PLAC4 Shc3 Fut1 Fap Dcun1d4 Npy4r Igf1 Gpr180 Crppa Cacna2d2 Psmb11 Kif3b Col4a1 Msr1 Slc2a6 Ccser2 Ankib1 Inka2 Spry3 Mcoln3
Ush1g Treml4 Pglyrp4 KIAA1755 Tead1 Slc35f1 Slc13a3 Arpc5l Fzd5 Stat6 Ptger2 Cdc42 Tjap1 Lrrc31 Cdc42bpb Tfec Plekhg2 C19ORF48 Flot2 Ccdc40 Zfp740 Mospd1 Pik3r1 Cdh6 Trim16
Zswim4 Tmem215 Lpl Ppargc1b Tardbp Esyt3 Wfikkn2 Nuak1 Igfbp5 Stac Myo1d Efna2 Phlpp1 Ildr2 Rabgef1 Timp3 Myrf Rtl4 Mgat4a Wnk3 C1ORF226 Mcam Cdv3 Angpt2 C15ORF38-AP3S2
D5Ertd579e Phyhipl C9ORF84 Fcmr Bmpr2 Sfmbt1 Rbm12 Colgalt2 Lrrc55 Dcx Zc3h12d Ms4a1 Clu Best3 Pcnp Pcdha4 Zcchc18 Tmem237 Srd5a1 Rffl Nipa1 Lmx1b Tbc1d4 Map3k2 Creb1
Hipk2 Atp13a3 Ndufaf3 Fosl2 Vps53 Fbxl7 Aak1 Sox6 Pcdh20 Cluh Fut9 Esrrg Mtus1 C5ORF47 Rnf125 Tmprss13 Hibch Hephl1 NOTCH2NL Pla2g5 Zic5 Dcc Amer1 Abl1 Zmym3
Osbpl11 Foxe3 Ssh1 Arpc3 Macc1 Slc7a14 Rbm27 Naif1 Bdh1 Znrf3 Pcdha2 Mef2a Kcnj3 POC1B-GALNT4 Rasa1 Ntn1 Ccr9 Gabrd Dnajc10 Kctd7 Bloc1s4 Prr14l Ncr3-ps Sla2 Twsg1
Rhod Mrps9 Map3k3 Rin2 Mbd2 Camk1g Galnt1 Scml4 Sptlc2 Gosr1 Rsu1 Slc36a2 Pofut1 Lamc3 Aldh18a1 Atp6v1a Cdk14 Myh7b Ramp3 Vcpip1 Tet2 Cyp4v3 Cep57 Fhl3 Pde8b
Sp1 Barhl1 Steap2 Ankrd53 Klhl29 Asph Or51e2 Sp8 Lmtk2 Atxn2 Igf2 Wdr82 Mrm1 Gmnc Jazf1 Fbn2 Pik3cd Cbl Lrig1 Hip1 Sorcs2 Lrrc19 Clasp1 Atp2c1 Atp6v0a1
Cbx2 Rab40c Eea1 Msi2 Cops8 Pcdha12 Cavin2 Rad50 Edn3 Socs5 Igf2bp2 Osbpl6 Dnm1 Zfp91 Cntn4 Noto Adra1b Ncoa4 Pan3 Khnyn Calcoco1 Smarca5 Purb Tfap2e Adamts5
Nt5dc3 Grm7 Kcnc4 TVP23C-CDRT4 Spg21 Ccdc33 Nipa2 Anp32e Onecut2 C1ORF56 Cycs Marchf1 Upf2 Tent5a Eeig2 Fam13b Sh3d19 Chd7 Fxyd3 Jak2 Bmp3 Slc71a2 Nkain1 Tfdp2 Klhl21
Tmem178 Sack1f Phf2 Shisa9 Upp1 Ipo8 Acsl6 Ankfy1 Ankrd28 Hook1 Vps26c Faxc Cbx7 Sdk1 Fam76b ZNF236 Ptprd Tent5b Sdc1 C5ORF22 Aff4 Meaf6 Tbc1d7 Zc3h11a Rbfox1
Neurog3 Dhx33 Slc22a3 Tafa5 St3gal1 Ldlrad4 Crhr2 Tfcp2l1 Atxn7l3b Ldah Wdr5 Cd44 Diras2 Sorbs2 Chml Ap1m2 Pls1 Sik2 Mpeg1 Fyb1 Eif4e3 Rbms3 Obi1 Ca2 Meis1
Gaa Kctd12 Lck Maml3 Gpr107 Lix1 Foxf1 Spryd3 Moxd1 Dcaf12 Rad51b Wdfy3 Hsf2 Ptprt Sestd1 Lamc2 Ush2a ADH1B Zdhhc17 Scg5 Exoc5 Sh3pxd2b Acmsd Atp6v1g3 Sufu
Josd1 Cdk19 Rnase11 Rad51c Zfx Atg2b Ipcef1 Parp3 Epb41l4b Pdss2 Glo1 Lamc1 Chodl Wdfy1 Slc29a4 Nptxr Tmem63c Lsamp Scn3b Bahcc1 Lgsn Wnt2b Speg Rbm4 Slc38a12
Nfyb C7ORF31 Parva Phkb Lmod1 Kif15 Pcdha1 Ppargc1a Sema6a Trim2 Arhgap32 Cacng2 Slc30a4 Golga1 Cux2 Sox14 Pde4a Gpm6b Bcl2l15 Epha5 Phka2 Mycbp2 Prkca Atp6v0a2 Kdsr
Gpx7 Lmo4 C9ORF47 Rph3a Rlim Slc24a2 Mospd2 Btbd7 C6ORF223 Bhlhe22 Ankrd13c ZNF384 Clvs1 ADH1C Clec3a F8 Adamts3 Vapb Ddx17 Paf1 Pex2 Myh8 Fbp1 Tbc1d24 Chn2
Nf1 Slitrk5 Mecp2 Akt2 Zfp366 Sec24b Dmac2 Fam120c Borcs5 Castor2 Setd3 Uevld Sox10 PPAN-P2RY11 Myadm ZFY Mcur1 Gabrb2 Cntd1 Sertad2 Serp1 Atp6v0e Mcm8 Rbm22 C1qtnf7
Gucy1b1 Rgs6 Rab3gap1 ZNF135 Cldn16 Hpgds Peg10 Fat3 Gspt1 Prx Tbl1xr1 Mia3 Fbxl17 Msantd2 TP63 Aloxe3 Coq7 Tmem97 Bloc1s2 Kcnv1 Arnt Dapk1 Mtmr7 Cers2 Jmy
Cttnbp2nl SLCO1B1 Elf2 Samd5 Snx10 Rspo1 Epb41l5 Aff2 Klf13 Suz12 Atf7 Atp2a3 Lnp1 Arl13b Polr3f Snx3 Snapc2 Prkcb Slc6a8 Ca13 Slc24a4 Wdhd1 Dnal1 Fhdc1 Rapgef1
Hltf Aida Ms4a14 Srsf10 Thsd7a Rhpn2 Smurf1 Coq5 Myocd Acvr1c Efcc1 Ltbp2 Nadk2 Cxadr Ubox5 C10ORF90 Srgap3 Rfx5 Agtr1a Ankrd33b Aggf1 Timcc Ralgps1 Pou2af1 Rad51
Peg3 Epm2aip1 CCL13 Gpr26 Slc7a1 Slc7a2 Extl1 Asb13 Stard3 Pwwp2a Fgf5 Eml4 Tmem200a Msrb3 Map3k19 Usp36 Sec62 Klf12 Tmem248 Gask1b Prrc2b Igf1r Ahcyl2 Ackr4 Pdcd2 Uck2
Nkain2 Samd12 Slc24a1 Usp13 Flad1 Wdr33 Usf3 Mmadhc Celf5 Spred2 Ablim3 ZNF184 Gnrhr Sephs1 C11ORF49 Srprb Eif5a2 Zfp74 Isy1 Relt Pbx1 Ppp1r3d Masp1 Adamtsl3 Smg1
Drp2 4833439L19Rik Igsf3 C2ORF72 KIF4A RNASEH1P1 Zfand3 Cpped1 Spock1 Helz Dek Jarid2 Il1a Ppp2r1b Hmga2 Mmp15 Ctla4 Bag5 Sla Sepsecs Trim32 Sema6d Rps6kb1 Wwp1 Gda Cep104
Pcdha5 Ubac2 Agtr2 Nkpd1 Clcn4 Plcg1 Vash1 Pcgf3 Tulp4 Slc25a36 Slc39a13 Dsg1a Cdh8 Zfp865 Sigmar1 Mettl8 Hivep3 Smcr8 Tmem106b Scai Phka1 CXORF40A Cavin4 Sgip1 Hunk
Tmod1 Ypel1 Stag2 Rorc Nol3 C9ORF163 Ddx6 Mb21d2 B2m Snx20 Arhgap36 Golph3l Susd5 Erg Pigk Znhit6 Nop58 Elavl1 Entpd3 Gltp Trim39 Zdhhc8 Fam161b Celf2 Dbndd1
Lats2 Scamp1 Xk Olfml3 Stim2 Tjp1 Grem2 Gnaq Phlda1 Kdm5d Asic4 Smpdl3a Tanc2 CT45A6 Gck Rapgef4 Angptl2 ZNF606 Pcdha8 Ccdc24 Phf19 Hs6st3 Cacnb3 Slc1a2 Atg4b
Rspo4 Gpr20 Antxr2 Kcng1 Cxcl10 Zfand4 Coxfa4 Cacna1d Ldb2 Cox15 Tjp2 Ppp6r3 Bbof1 Canx Fyco1 Aff3 Zic2 Plag1 F2rl2 Pcdha6 Phf6 Pcdha3 Il1r1 Nfasc Emilin3
Svop Dnaja2 Cdc25a Cdkn1b Cetn1 Usp16 Neurl1b Acbd4 Lgi2 Pold3 Mbnl2 Ino80d Esr1 Zdhhc3 Tamalin Spn C3ORF70 Treml2 Calml4 Prpf19 Tars3 Ankrd10 Alox15 Dnajc15 Add3
Reps2 Prelid2 Fras1 Gnb4 Vangl1 Btrc Dkk2 Itih5 Man1a St8sia3 Hecw2 Cfap44 Myef2 Syt2 Ctnnbip1 Tmem123 Fam171b Scrn1 Mob4 Btbd2 Rprd1b Nemf Vps26b Hdac4 Tifa
Mrtfb S100b Cgnl1 Hmg20a Eppin Wscd1 Asap3 Cd53 Cacna1b Rab1b Nfatc3 Tnfrsf8 Txlnb Maml1 Eid1 Tmie Chst15 Appl1 Slc30a5 Ermn Pgbd5 Ccdc71l Irf2 Senp7 Iars1
Kif24 Tmod3 Pde4d Ralgapa2 Cct6a Thsd4 Ccdc12 Cask Sec14l2 Erp44 Sbk3 Ankrd34c Asic1 Tmem87a Sprn ATAD3B Ppp1r1a Zhx3 Megf9 Cyth1 Clip3 Plekhh2 Kpna6 Xrn1 Tspan18
Lrrtm2 Sdr42e1 Jcad Golgb1 Bptf Fgd4 Mageb18 Bbx Icosl Chmp7 Kif11 Otud3 Ykt6 Fmr1 Sh3bgrl Tmem150c Tet3 Galnt15 Ppp3r1 Camk1d Wasf3 Sntb2 ISY1-RAB43 Ppp2r3a Rhoj
Gp5 Rbpms Tnfrsf9 Mael Ctdsp2 Suv39h1 Srek1ip1 Atp4b Trim25 Stimate Chd9 Bcorl1 Vtcn1 Iscu Gpat4 Mims1 BTN3A1 Col4a5 Kcnj15 Cilp Scly Fbxo21 Ehhadh Pygm Ubtd1
Pcdh17 Cdc14a Btbd10 Slc72a1 Gria4 Emcn Ccdc91 F11 Bach2 Hmgb3 PRR34 Mme Rgs7bp Tnip3 Minar1 Gen1 Ndst1 Grin2d TTC31 Fmnl3 Serbp1 Sh3glb1 P3h3 Tnni1 Tmem231
Epn3 Lrp6 Csrp1 Numbl Gsk3b Pip5k1c Mtf1 Itga11 Atg13 Ccdc62 Folr2 Habp4 Lamp3 Bloc1s5 Paip2b Atoh8 Sh3tc2 Tnpo1 Gad1 Kcnab1 GTF2IRD2B Ikzf2 Peli2 Orai2 Gcnt2
Agfg1 Gpr143 Uqcrc2 Dok4 Ak2 Adarb2 Stk24 Rpf1 Cacnb4 Insyn2a Mtpn Gpr153 Il17d Ppfibp1 Plin1 Pacsin2 Adamtsl1 Arhgap6 Lpin3 Atp2b1 Pex3 Ppp1r12b Aifm1 Stxbp5 Rufy2
Fam168b Dcun1d1 Pde4dip Ppm1b Seh1l Gdap2 Map3k7 Hk2 Uimc1 Mlph Gjb1 Zfp385c C1ql2 Acsl3 Klhl5 Ift43 Ndst3 St8sia1 Kcnip4 Efcab14 Tlr7 GTF2H2C Runx1 Cd93 Clic6
Emx2 Lrrk1 Susd4 Tial1 Tspan5 GTF2H2C_2 Zfp704 Mxi1 Dsg2 Tnrc6b Cdc50a Irx1 Afg2a Ppp1r9a Stx1b Cacna1h Zdhhc21 Mlh3 Slc25a43 Stxbp5l Il13 Plxnc1 Tbc1d2b Pdpk1 Lurap1l
Mkrn1 Gucd1 P2RY11 Rictor Cxcl14 Mfap3l Tnfaip1 Gpc6 Tlx1 Gtf2h2 Col15a1 Best1 Nynrin Snx18 Fam222a Fam124a Cd47 Mbtd1 Col5a1 Spcs2 Lynx1 Cmtm3 Hal Sel1l Smarcad1
Atp6v1g2 Arl5b Flt1 Cripto Tshz2 Wdr20 Lrrc8d Tbc1d5 Coq10a Cyria ZNF674 Ano3 Hyal3 Slc17a5 Tbrg1 Mapt Plscr4 Ark2c Ap1ar Prdm2 Grem1 Lrrc2 Mturn Trim29 Dnajc5
Xdh Git1 Tspan9 Nsun4 Pop7 Utrn Samd8 Slc28a3 Sgpp1 Cacna1e Hvcn1 Kpna1 Nxpe3 SLC2A4RG Top3b Cux1 Arhgap11a Jag1 Prkaa2 Col4a6 Il16 Pcbp3 Adcy5 C17ORF107 Dusp9
Tmcc1 Itch Mark1 Unc80 Igfbp1 Riox2 Dvl1 Med21 Ska2 C16ORF72 L2hgdh Dusp18 Neurod1 Rsph4a Pclo Cd83 Nav1 Etv1 Akt3 Rbm47 Slc16a9 Pcsk2 Stbd1 Arhgap19 Nek4
Heyl Yipf5 Lrtm2 Tmem14a ZNF275 Pogz Kctd10 Rere Pcnx4 Mybphl Ammecr1l Pabpn1 Clcn5 Cilk1 Ctsc Dhx15 Sypl2 Larp1 Sh3bgrl2 Lrrc14 Maneal Hlf Vkorc1 Ica1l Meltf
Abca2 Cdc42se2 Prune2 Mcts1 Zdhhc22 Trank1 Ldhc Kcnj13 Cckbr Srrm3 BTN2A1 Lgr4 Sowahd Uvrag Ldb3 Zc3h12c Sfmbt2 Iqsec1 Shprh Tmem87b Cd4 Sned1 Zc3h4 Ubn1 Rap1gap2
C10ORF10 Vps13b Zranb2 Pigz Tnfaip8l2 St6gal2 Gfra1 Slc2a13 Cntnap2 Tbc1d8b Med14 St6galnac2 Ntrk2 Dynap Ankrd17 Igdcc4 Hnf1b Adgrg5 Kat2b Trdmt1 Ube2ql1 Ireb2 Tmem163 Grm4 Rnd2
Dnah5 Gabarap Zfp618 Dzip1 Cdh12 Trim67 Nebl Exoc7 Vit Prr29 Cd69 Vav2 Kremen1 St8sia2 Tenm4 Pakap Peak1 Cdrt4 Dnajc30 Tram2 Smc5 CT45A5 Xkr7 GABPAP Zbtb49
Tet1 Fibcd1 Adcyap1 Secisbp2l Desi2 Kmt5b Krt74 Lrp5 Calcr Arl8a Kcmf1 Ppm1a Prr3 Sec31a Lasp1 Stn1 Ccnjl Slc8a3 Cep85l Srrm4 Zc3h7a Atg10 Prr5l Lrrc38 Fermt1
Adam22 Ino80 Mmrn1 Bbip1 St8sia4 Rnf24 Sytl5 Pafah2 Dnajc3 Nde1 Atf1 Bmp8a Stk35 Kmt2a C21ORF91 Stk4 Eya4 Heph Pcdha10 Pigr Nemp2 Thra Adamts17 Aldh1a1 Lsmem2
Smim12 Tril Hnrnpa2b1 Bcl2l12 Mapk9 Zkscan8 Naa16 Cript Abca1 Prkch Pcdha7 C8ORF44-SGK3 Tmem229b Pttg1ip Ube3d Nlrc5 Frmd4a Bclaf1 Dut Tmbim6 Wwp2 Muc15 Kif5c Ncaph Rab43
Grk3 Ube2d3 Cldn19 Krt6a Agap1 BOD1L1 Plcz1 Atp2b4 Tmsb4x Atp7a Tmem236 Kazn Cblb Otc Usp8 Dgcr8 Xpnpep3 Gpr55 Cd59a Dach1 Nfic Calu Ifnlr1 Ccn3
